# CEBPG (CCAAT enhancer binding protein gamma) (part 2 of 4)

Organism: Homo sapiens
Source: UniBind robust binding sites
Method: ChIP-seq peaks with a well-placed motif match, within 1000 bases of a transcription start site; from most of the collection's experiments

Genes with a site, most supported first, continued:
ENSG00000273674, AC020891.1, CCPG1, PIERCE2, ENSG00000230183, RFX7, TEX9, ENSG00000279683, LINC03065, TCF12, POLR2M, SLTM, BNIP2, AC007950.2, USP3, CLPX, MAP2K1, SNAPC5, MIR4512, SNORD16, SNORD18A, SMAD6, SMAD3, FEM1B, ENSG00000260657,
ENSG00000259191, ENSG00000245750, ENSG00000259215, PKM, AC079322.1, ADPGK, ADPGK-AS1, ENSG00000280309, PPIAP46, SIN3A, SNX33, IMP3, FBXO22, SNORA63, IDH3A, BCL2A1, LOC105370921, ENSG00000259692, AP3B2, WHAMM, C15orf40, ENSG00000288850, ENSG00000176700, ENSG00000254779, SEC11A,
DET1, LOC124903574, POLG, POLG-DT, PLIN1, RN7SL346P, UNC45A, ENSG00000272888, NR2F2, ENSG00000259320, CHSY1, HBZ, FAM234A, RHOT2, CRAMP1, IFT140, TBL3, ENSG00000277602, GFER, ECI1, ATP6V0C, ENSG00000259784, CEMP1, MIR3178, LOC100128770,
NAA60, ENSG00000263212, TFAP4, PAM16, DNAJA3, HMOX2, NMRAL1, UBALD1, HAPSTR1, MIR548H2, ZC3H7A, ENSG00000241932, AC026401.1, ENSG00000280429, UMOD, AF001550.1, ABCA15P, AC005632.5, AC005632.3, MOSMO, AC092119.3, NSMCE1, NSMCE1-DT, KATNIP, GTF3C1,
ENSG00000284685, ENSG00000247735, LOC112694756, SEPHS2, PRR14, FBRS, BCL7C, AC135048.2, ARMC5, AC026471.1, ENSG00000290413, TENT4B, AC007728.3, MPHOSPH10P1, ENSG00000288801, ENSG00000245694, AC109462.1, AC092140.1, MT1F, KATNB1, RN7SL645P, GOT2, ENSG00000245768, TSNAXIP1, RANBP10,
ENSG00000262962, AC020978.3, PLA2G15, ENSG00000260860, SNTB2, ENSG00000260537, COG4, SF3B3, ENSG00000260156, ZNF19, TAT-AS1, PHLPP2, AC009097.4, IST1, PKD1L3, GLG1, WDR59, MON1B, ENSG00000278862, ENSG00000279732, ATMIN, ENSG00000260213, PKD1L2, ENSG00000261471, MAP1LC3B,
PIEZO1, RNU6-430P, RPL13, AC133919.2, TLCD2, AC090617.2, METTL16, SPNS3, CXCL16, RNF167, SLC25A11, ENSG00000262495, EIF5A, TMEM102, WRAP53, MIR4521, ZSWIM7, RNU6-862P, ENSG00000277108, AC093484.4, SNORD49A, DRC3, TOM1L2, MYO15A, EPN2-AS1,
MFAP4, AC004702.1, ENSG00000233098, ENSG00000265099, USP22, DHRS7B, TUFMP1, LINC03146, ENSG00000266356, RPS7P1, FLOT2, AC024267.6, CPD, AC138207.4, EVI2B, ENSG00000265118, ZNF207, MIR632, ENSG00000225582, SLFN12L, ENSG00000267321, LOC101927369, AATF, TADA2A, ACACA,
AC243571.2, DDX52, MRPL45, CWC25, MIR4727, CACNB1, CDK12, GSDMB, THRA, MSL1, RNA5SP441, AC004231.3, TBC1D3P7, LINC00974, ODAD4, AC099811.4, ENSG00000267185, COASY, ETV4, TMUB2, ASB16-AS1, PLEKHM1, AC126544.2, KANSL1, KANSL1-AS1,
SP2, ENSG00000264920, HOXB9, ATP5MC1, AC015909.4, ABCC3, ANKRD40, TMEM100, CUEDC1, LOC124904154, TANC2, AC005972.3, PRR29-AS1, TEX2, PECAM1, MILR1, LRRC37A3, LINC02563, PSMD12, ENSG00000266858, AMZ2, ABCA8, MAP2K6, ENSG00000267653, KCNJ2,
COG1, TRIM80P, SLC16A5, NUP85, GRB2, LLGL2, ENSG00000267376, RNF157, MXRA7, JMJD6, METTL23, SEC14L1, AC068594.1, SEPTIN9, TK1, AFMID, PGS1, SCAT1, LGALS3BP, CARD14, AC127496.5, SLC16A3, QTGAL, ENOSF1, AC019183.1,
ENSG00000262001, DLGAP1-AS6, LINC01892, ZBTB14, ARHGAP28, LOC124900409, NDUFV2-AS1, PPP4R1, ENSG00000263627, GNAL, AP005137.2, TUBB6, RPS4XP18, RBBP8, AC090912.1, MIR4741, DSG3, RPRD1A, MOCOS, COSMOC, ENSG00000267101, IER3IP1, ENSG00000267228, DYM, C18orf32,
AC100778.3, MIR1539, ACAA2, SCARNA17, ENSG00000252139, ENSG00000267322, MEX3C, RTTN, LOC105372180, CNDP2, ENSG00000264116, ZNF236-DT, LINC01029, CTDP1, CTDP1-DT, AC068473.5, CFD, ARHGAP45, UQCR11, ENSG00000267059, MKNK2, PLEKHJ1, SF3A2, MIR6789, ZNF57,
NFIC, FZR1, APBA3, MRPL54, ZFR2, ZBTB7A, LRG1, ENSG00000267385, AC005339.1, TICAM1, NDUFA11, VMAC, ENSG00000267314, ENSG00000267740, ENSG00000268742, C3, GPR108, MIR6791, ENSG00000290427, MCOLN1, TRAPPC5, RAB11B, MIR4999, HNRNPM, ZNF414,
AC008734.1, KEAP1, ILF3, SMARCA4, ZNF441, ZNF44, TRIR, HOOK2, DNASE2, AC020934.2, RAD23A, ENSG00000279044, STX10, YJU2B, PALM3, UCA1, CLEC4OP, TPM4, ENSG00000289333, KLF2-DT, OCEL1, FCHO1, MAST3, REX1BD, SUGP2,
ARMC6, ZNF486, ZNF431, AC123912.2, ERVE-5, CEBPG, FXYD5, ENSG00000288731, ENSG00000289246, FFAR2, TMEM147, ARHGAP33, THAP8, AC093227.1, ECH1, AC010605.1, ZFP36, AC011500.3, ENSG00000187534, CCNP, HNRNPUL1, TMEM91, ENSG00000255730, AC243960.3, ENSG00000289298,
ENSG00000213904, ZNF575, AC006213.4, ZNF225, ZNF235, ZNF180, ENSG00000236807, LOC124900431, APOC1, SNRPD2, IRF2BP1, LOC105372424, LOC93429, C5AR2, DHX34, ENSG00000288827, LMTK3, SULT2B1, SPHK2, AC022154.1, DBP, SEC1P, NUCB1, FTL, RUVBL2,
ENSG00000287001, KLK10, ENSG00000269580, ZNF175, ZNF577, ZNF649-AS1, ZNF841, ZNF616, LILRA2, DNAAF3, LOC124904795, ZNF582, ZNF582-DT, ZNF606-AS1, ZSCAN18, ZNF274, A1BG-AS1, RPL23AP79, AC017076.1, ENSG00000236790, ID2, NOL10, RN7SL832P, PDIA6, E2F6,
LOC105373440, AC012065.1, HS1BP3-IT1, AC012506.3, ENSG00000235497, ITSN2, SNORD14, ENSG00000237953, ENSG00000217643, ASXL2, ABHD1, TCF23, SLC5A6, ATRAID, PPP1CB, SPAST, ENSG00000289727, NDUFAF7, CEBPZ, RPL7P12, LINC02613, SRSF7, GEMIN6, VDAC1P13, CALM2,
ENSG00000273269, U6, FBXO11, RNU4-49P, CCDC88A, ENSG00000233723, SERTAD2, SPRED2, LINC03050, ARHGAP25, NFU1, ENSG00000275381, LINC01816, PCYOX1, ANKRD53, RNU6-105P, ENSG00000204872, STAMBP, ENSG00000271536, DGUOK, SH2D6, VAMP5, ENSG00000287628, CD8A, CYTOR,
EIF2AK3, RPIA, ENSG00000235186, MRPS5, ZNF514, ZNF2, ENSG00000289685, UNC50, COA5, RPL31, AC016738.1, IL1R1, IL33R, IL18RAP, ROSSALIND, FHL2, AC018802.2, POLR1B, ENSG00000231747, CFAP221, NIFK, AC023347.1, ENSG00000290113, ENSG00000290902, MIR5590,
R3HDM1, QTMAN, TEX41, ENSG00000276706, KIF5C, LOC105373682, RBM43, TNFAIP6, AC079790.1, LINC01876, NR4A2, ERMN, BAZ2B-AS1, SCN9A, DHRS9, AC007556.1, METTL5, ENSG00000232555, PDK1, ENSG00000225205, WIPF1, CHRNA1, ENSG00000237655, DNAJC10, ENSG00000233766,
SPATS2L, CASP8, TMEM237, ALS2, NOP58, AC083900.1, IDH1, IDH1-AS1, KANSL1L, AC006994.2, ENSG00000229754, PNKD, ENSG00000228909, MRPL44, SP140L, ENSG00000279964, LINC00471, EFHD1, AGAP1, AGAP1-IT1, RNU6-917P, MRPS26, DDRGK1, SIGLEC1, LINC01433,
PRNP, LOC128706666, LOC105372564, LINC00656, CST7, AL078587.2, RNU6-384P, AL110115.2, AHCY, DYNLRB1, PIGU, ACSS2, TRPC4AP, RPN2, TOP1, OSER1, OSER1-DT, HNF4A-AS1, SERINC3, PKIG, KCNK15, LINC01260, AL118522.1, YWHAB, AL008725.1,
SEMG1, SLPI, PLTP, LOC105372640, DDX27, RNF114, AL161937.1, LINC01275, PELATON, PARD6B, ADNP, LINC01524, RNU6-929P, PCK1, GNAS, NRIP1, AJ009632.2, ENSG00000234340, ENSG00000226043, LINC00189, KRTAP19-3, MRAP-AS1, IFNAR1, ENSG00000289238, BTF3P6,
SETD4, ENSG00000236677, RN7SL678P, SH3BGR, ENSG00000227702, ZNF295-AS1, AP001046.1, PDXK, TMEM97P1, PTTG1IP, SPATC1L, ENSG00000228404, C21orf58, IL17RA, MICAL3, PEX26, AC016027.1, ENSG00000288683, TUBA8, HIRA, RPL8P5, UBE2L3, IGLVV-66, IGLV6-57, TPST2,
C22orf31, THOC5, TUG1, ENSG00000227813, Z82244.1, APOL3, APOL4, ANKRD54, MIR658, MICALL1, CBY1, FAM227A, JOSD1, GTPBP1, SUN2, TMA7B, ENSG00000235513, SNU13, C22orf46P, LINC00229, PRR5, PRR5-ARHGAP8, KLHDC7B, RPL23AP82, ITPR1,
LOC124906209, LOC105376944, TADA3, ARPC4, ARPC4-TTLL3, JAGN1, VGLL4, TIMP4, IQSEC1, LINC00620, ENSG00000287059, CCDC174, NR2C2, FGD5-AS1, COLQ, NR1D2, NKIRAS1, AZI2, ZCWPW2, ENSG00000288926, GLB1, TMPPE, RNA5SP128, CLASP2, PDCD6IP,
PDCD6IP-DT, VILL, ENSG00000289169, AC099541.1, TRAK1, LOC124906232, ABHD5, C3orf86P, ZNF445, ENSG00000227398, ZNF589, NME6, PLXNB1, HYAL3, NAA80, MAPKAPK3, ENSG00000280422, ABHD14B, ENSG00000272762, GLYCTK, PBRM1, DENND6A, DENND6A-DT, ABHD6, AC098479.1,
ATXN7, SAMMSON, LINC00877, RIOX2, NIT2, ABHD10, SLC35A5, ATG3, NAA50, QTRT2, CCDC191, NR1I2, ENSG00000244286, DAGARR, SEC61A1, RUVBL1, GATA2, ENSG00000244300, RPN1, FAM86HP, ATP2C1, C3orf36, ANAPC13, CEP63, ENSG00000288700,
NCK1, NCK1-DT, SLC25A36, ZBTB38, GK5, U2SURP, RNA5SP144, PLSCR4, PLSCR2, PLSCR1, TM4SF4, SIAH2, ENSG00000289005, LOC124909446, ENSG00000242151, AC104472.1, MISO1, AC084036.1, SSR3, PTX3, SMC4, HMGN2P26, RPL21P43, MECOM, SKIL,
RPL22L1, EIF5A2, SLC2A2, TNIK, ENSG00000279673, RNU6-348P, FNDC3B, TNFSF10, ENSG00000224611, LINC02068, ENSG00000240429, TTC14-DT, DNAJC19, SOX2-OT, PARL, FAM131A, EHHADH-AS1, ENSG00000288794, ENSG00000231770, KIF3AP1, NCBP2, PIGG, SLC49A3, UVSSA, FAM86EP,
ENSG00000253917, TBC1D14, AC097382.3, FAM86KP, RBPJ, ENSG00000261761, ENSG00000231160, TMEM156, WDR19, RNU6-1195P, FRYL, COMMD5P1, PDGFRA, MRPL22P1, AASDH, ENSG00000269921, AC069307.1, LOC101927237, UBA6, LOC124900175, UGT2A2, SULT1E1, ANKRD17, ANKRD17-DT, AC093677.2,
NAAA, SCARB2, FAM47E, BMP2K-DT, LOC124900174, RASGEF1B, COQ2, WDFY3, WDFY3-AS2, ARHGAP24, PDLIM5, ADH5, LOC100507053, MTTP, NFKB1, AF213884.3, MANBA, ENSG00000252136, SEC24B-AS1, ELOVL6, AP1AR, ENSG00000260526, TIFA, GTF2IP12, ENSG00000291203,
AC093752.2, CCNA2, LOC105377411, LINC02615, LINC03140, PES1P1, AC015631.1, ENSG00000248456, AC109927.2, USP38, RN7SKP235, TMEM184C, ENSG00000251298, PRMT9, TMEM154, TRIM2, ENSG00000288637, RAPGEF2, ENSG00000248552, SH3RF1, ENSG00000198948, WWC2-AS2, TRAPPC11, RWDD4, LOC105377603,
AHRR, MTRR, FASTKD3, AC116361.1, CCT5, ATPSCKMT, DAP, DAP-DT, ANKH, RETREG1, TMEM183AP2, AMACR, ENSG00000289791, LOC124900957, RAD1, NADK2, MIR3650, AC010425.1, FYB1, RPL37, AC008875.1, ANXA2R-AS1, PARP8, ENSG00000289056, PELO-AS1,
MOCS2, MOCS2-DT, ARL15, ENSG00000288957, ENSG00000249069, MIR449B, MIR449C, DDX4, AC008914.1, CAB39P1, IPO11, ERBIN, SREK1, AC025442.1, LINC01333, POC5, LOC124901013, AC026726.1, MEF2C, SLCO6A1, GIN1, PPIP5K2, ENSG00000272523, ENSG00000289260, STARD4,
STARD4-AS1, NREP, PGGT1B, AC008494.3, FEM1C, ARL14EPL, DMXL1, HSD17B4, CSNK1G3, ENSG00000288766, RNU6-752P, MARCHF3, SLC22A5, MIR3936HG, SEPTIN8, LOC107986453, IL9, TGFBI, RNU6-1148P, HBEGF, RNU4-14P, ENSG00000283155, IK, MIR3655, PCDH12,
RPL35AP17, ENSG00000239602, TCERG1, RNA5SP196, SPINK7, AFAP1L1, MIR378A, RBM22, IRGM, GM2A, MIR1303, UBLCP1, ENSG00000288764, TTC1, ENSG00000223908, MAT2B, ENSG00000229119, LINC01366, ENSG00000288615, ENSG00000253959, PROP1, NHP2, ENSG00000289726, CLK4, ENSG00000250999,
MAML1, TBC1D9B, RACK1, SERPINB1, SERPINB9, ECI2, AL136309.4, ENSG00000203498, ENSG00000217746, TFAP2A, AL358777.1, SYCP2L, ERVFRD-1, AL022724.2, AL008729.2, ENSG00000286316, ENSG00000234261, JARID2, NUP153, ENSG00000272269, LOC105374971, KIAA0319, ENSG00000214975, SLC17A2, H2AC7,
H2BC7, ENSG00000282988, LOC101928743, ENSG00000290055, H2BC12, MIR3143, H2AC12, RNU6-471P, H2BC16P, H2AC16, ENSG00000204709, FLOT1, ENSG00000272273, HCG27, AL662844.4, MICA, ENSG00000288587, NFKBIL1, ATP6V1G2, ATP6V1G2-DDX39B, PRRC2A, ENSG00000289375, C6orf47, AGPAT1, BAK1,
BLTP3A, PPARD, SRPK1, RNU1-88P, TDRG1, LINC00951, TREML2, ENSG00000218809, USP49, CCND3, ENSG00000219222, CDC5L, RPL36P10, ADGRF4, RN7SL580P, EFHC1, PAQR8, TRAM2, TRAM2-AS1, ENSG00000270382, SREK1IP1P2, ENSG00000227706, AL713998.4, AL646090.2, MIR4282,
LCAL1, TENT5A, LINC02542, CEP162, ENSG00000216324, AKIRIN2, CNR1, MAP3K7, ENSG00000228082, HACE1, ENSG00000271099, ATG5, LINC02532, SNX3, ENSG00000286562, ENSG00000279498, CCDC162P, RNY3P11, ZBTB24-DT, CDK19, AMD1, SLC16A10, LINC02527, TRAPPC3L, CALHM5,
RWDD1, ENSG00000289304, FAM184A, ENSG00000277408, ENSG00000226149, AKAP7, VNN3P, SGK1, AL355881.1, ENSG00000290029, AL121970.1, ENSG00000236703, IFNGR1, SMIM28, ENSG00000218499, CCDC28A, CCDC28A-AS1, ENSG00000234147, PEX3, ENSG00000229036, PLAGL1, LOC100131041, SF3B5, ADGB, LOC124901426,
FABP12P1, RNU7-3P, ENSG00000220848, AL078581.2, ENSG00000216621, RNU6-1247P, ENSG00000233044, MIR3692, SNX9-AS1, LOC112267969, AL139393.2, AGPAT4, QKI, ENSG00000270419, ENSG00000261420, UNC93A, AL136099.1, ENSG00000226445, LINC03014, LINC03015, AC093627.3, GPR146, BRAT1, FBXL18, AC006483.2,
ENSG00000244167, C1GALT1, AC004948.1, RNU6-534P, TAS2R2, SOSTDC1, ANKMY2, BZW2, TSPAN13, RNU7-143P, LINC02860, ENSG00000286478, MTURN, LOC105375216, FKBP9, NT5C3A, AC006960.2, ENSG00000231916, ENSG00000106540, C7orf25, UBE2D4, SEPTIN7P2, SUN3, ZNF680, LOC124901656,
CCT6P1, LINC03006, CCT6A2P, ENSG00000272693, CRCP, ENSG00000232546, TYW1B, POM121, AC211476.2, BAZ1B, STX1A, PHTF2, CD36, ENSG00000235243, ABCB4, AC003991.1, LINC02932, AC079760.1, HEPACAM2, MIR3609, KPNA7, CYP3A137P, ZKSCAN1, AC073842.1, LAMTOR4,
ENSG00000288976, MOSPD3, TRIM56, CUX1, ENSG00000280004, NAPEPLD, ORC5, ENSG00000242154, AC005050.3, LINC02577, LAMB4, LOC105375448, TFEC, ENSG00000004866, ING3, RNU6-517P, ASB15-AS1, WASL, WASL-DT, RNU6-11P, SPAM1, MIR592, ENSG00000289434, ENSG00000290319, TRIM24,
RNU6-1272P, LUC7L2, AC083880.1, ENSG00000242703, AGK, AGK-DT, ENSG00000239944, TRBV15, PRSS3P1, PRSS2, OR2A25, ENSG00000183122, ENSG00000290816, TPK1, CUL1, AC005229.4, ENSG00000286171, AC073140.2, ENSG00000289470, XRCC2, LINC01287, DNAJB6, RPL21P76, ESYT2, ENSG00000254104,
MIR7160, AC245164.2, DEFB1, ENSG00000254091, ENSG00000253887, AC079200.1, DEFB134, DLC1, SLC7A2, MTUS1, FGL1, ASAH1, LOC124900256, LOC100128993, LOC105379311, NUDT18, ENSG00000253125, BNIP3L, AC011726.2, PBK, LOC100130612, ELP3, PNOC, AC021678.2, HMBOX1,
RBPMS, RBPMS-AS1, SMIM18, RNU5A-3P, AC068672.3, ENSG00000239218, AC087518.1, AP3M2, ASNSP1, UBE2V2, AC013701.2, AC044893.2, PPDPFL, AC113194.1, RPS20, SNORD54, ENSG00000253603, RAB2A, ENSG00000251396, ASPH, ENSG00000270673, CSPP1, RNA5SP269, AC009446.1, STAU2-AS1,
LY96, ZC2HC1A, ENSG00000286675, LOC105375924, FABP12, ENSG00000254151, ENSG00000280193, ZFAND1, LINC02849, ENSG00000254182, PIP4P2, OTUD6B, OTUD6B-AS1, TRIQK, RAD54B, PLEKHF2, MTDH, STK3, RNF19A, GRHL2, GRHL2-DT, ENSG00000289048, RRM2B, ENSG00000246263, EIF3E,
SYBU, EIF3H, UTP23, RAD21, RAD21-AS1, MIR3610, EXT1, MAL2, DERL1, ATAD2, RN7SKP155, ENSG00000253111, LINC00861, SOD1P3, CASC11, MIR1205, LOC124902027, EFR3A, MIR7848, ENSG00000289050, ST3GAL1, ENSG00000261220, ENSG00000289405, LINC01300, GML,
AC083841.3, OPLAH, DOCK8, DOCK8-AS1, AL158832.1, RANBP6, ENSG00000228132, ENSG00000232946, RPL7P33, CCDC171, C9orf72, SMU1, PRSS3, ENSG00000279489, ENSG00000287287, ZBTB5, PIP5K1B, ENSG00000289159, TRPM6, CEP78, ENSG00000289440, DAPK1-IT1, SPIN1, LOC124902204, LINC02843,
PTPDC1, ZNF169, AOPEP, AL157936.1, ENSG00000237212, CDC14B, TRMO, AL499604.1, ANP32B, AL359710.1, ZNF189, MRPL50, CT70, HSDL2, POLE3, C9orf43, AL138895.1, RNY1P15, NIBAN2, PTRH1, SH2D3C, GOLGA2, SWI5, SLC27A4, NUP188,
DOLK, MIGA2, ENSG00000204055, NUP214, SURF1, NOTCH1, ARSF, HADHBP1, TMSB4X, CLTRN, ENSG00000285602, CA5BP1, AL807740.1, DYNLT3, RPGR, ENSG00000288856, KDM6A, ENSG00000288759, ZNF81, GRIPAP1, KDM5C, PHF8, UBQLN2, MSN, AL034397.2,
PJA1, OGT, FTX, UPRT, ABCB7, CENPI, TIMM8A, MORC4, NXT2, LOC124900490, DOCK11, SLC25A43, RPL39, LOC107985694, RNF113A, NDUFA1, ENSG00000271677, RAP2C, MIR503, ENSG00000223749, MIR424, RPL21P133, PLAC1, MAP7D3, ARHGEF6,
ENSG00000225400, AL683813.1, RBMX, LINC00632, IDS, VMA21, AF274853.1, ENSG00000231937, NSDHL, CETN2, ENSG00000063587, FAM3A, INTS11, CPTP, MRPL20, ENSG00000272455, ATAD3B, ATAD3A, SSU72, MIB2, AL691432.2, GNB1, AL590822.1, PANK4, TNFRSF14,
ENSG00000238164, ENSG00000289610, ENSG00000287828, TPRG1L, AL513320.1, AL365330.1, C1orf174, LINC01134, ACOT7, AL031848.2, THAP3, DNAJC11, CAMTA1, UTS2, ENSG00000270330, ERRFI1, ENSG00000238290, ENSG00000227634, ENSG00000229716, ENO1, ENO1-AS1, RNU6-304P, ENSG00000232208, MIR34AHG, LNCTAM34A,
LZIC, NMNAT1, AL357140.2, TARDBP, EXOSC10, ENSG00000230337, MFN2, AL096840.2, MIIP, LINC02766, AADACL4, TMEM51, TMEM51-AS1, FBLIM1, RPS16P1, HSPB7, ENSG00000227959, CPLANE2, RPL22P3, ENSG00000236698, MST1L, ENSG00000290851, BX284668.6, ENSG00000290122, ATP13A2,
ENSG00000288636, SDHB, ARHGEF10L, CAPZB, PLA2G2E, AL139254.3, KIF17, ENSG00000285959, ENSG00000279625, ZBTB40, KDM1A, TEX46, HNRNPR, ID3, MDS2, LOC107984928, CNR2, IFNLR1, RCAN3AS, STMN1, EXTL1, ZNF593, C1orf232, RPS6KA1, PIGV,
RN7SL165P, ZDHHC18, ENSG00000289554, NR0B2, TENT5B, SYTL1, LOC105376892, IFI6, FAM76A, AL020997.5, STX12, AL020997.2, PPP1R8, ENSG00000286433, PHACTR4, RCC1, SNHG3, SNORA73B, SNORD99, SNORA44, SNORA61, SNHG12, SNORA16A, AL357500.1, MIR4420,
ENSG00000215900, ENSG00000225142, FABP3, TINAGL1, ENSG00000229167, AL354919.1, EIF3I, TMEM234, MTMR9LP, ENSG00000290045, ZBTB8A, AC114489.1, ENSG00000278966, ENSG00000236065, ENSG00000239670, AZIN2, ENSG00000278997, ZNF362, LOC100422287, SMIM12, ZMYM1, SFPQ, AGO3, THRAP3, MNMIP1,
CSF3R, MIR4255, RSPO1, CDCA8, SF3A3, RRAGC, RRAGC-DT, NDUFS5, RNA5SP44, MACF1, PABPC4, SNORA55, HEYL, MYCL-AS1, RLF, RPL21P20, MIR30E, CITED4, CTPS1, ENSG00000228776, FOXJ3, RNU6-880P, AL139289.3, ARTN, ERI3,
RNU5D-1, SNORD38A, SNORD38B, BEST4, RNU5E-6P, ENSG00000229815, UROD, HECTD3, MUTYH, MMACHC, CCDC163, AKR1A1, GPBP1L1, TMEM69, ENSG00000232467, RAD54L, LINC01398, TMEM275, CYP4A11, ENSG00000290081, STIL, FOXD2, AL391844.1, AGBL4-AS1, TTC39A,
OSBPL9, AL445685.1, ENSG00000285839, RN7SL788P, ENSG00000224680, EEF1GP7, ENSG00000230953, ECHDC2, LOC100652967, ENSG00000264834, LRP8, YIPF1, DIO1, IFT25, LRRC42, PARS2, AC096536.3, ENSG00000233203, PCSK9, ENSG00000260971, LINC01767, OMA1, AL035411.3, JUN, ENSG00000290013,
AL136985.2, LINC02777, AL592431.1, LINC01748, LOC101926964, PATJ, ENSG00000271200, ENSG00000236646, MIR3116-1, MIR3116-2, KANK4, PGM1, UBE2U, LINC01359, AL357078.2, JAK1, ENSG00000288804, AK4, ENSG00000231622, IL23R, ENSG00000238139, HNRNPCP9, DEPDC1-AS1, AL359894.1, ANKRD13C,
ANKRD13C-DT, CASP3P1, ACADM, SNORD45B, MSH4, PIGK, ENSG00000289212, DNAJB4, AC103591.3, AL606519.1, ADGRL2, RPF1, AC092807.3, ENSG00000224466, HS2ST1, ENSG00000267561, LINC01140, GBP5, GBP1P1, CDC7, BRDT, GFI1, EVI5, ENSG00000223896, RNU6-970P,
FNBP1L, ENSG00000224093, AC118469.2, F3, ENSG00000288736, SLC44A3, SLC44A3-AS1, ALG14, LINC02607, UBE2WP1, PTBP2, ENSG00000280040, FRRS1, AGL, TRMT13, SASS6, AL445928.2, CDC14A, AL589990.1, ENSG00000230946, S1PR1, LINC01307, VAV3, SLC25A24, AL359258.2,
ENSG00000280186, ENSG00000228076, PSRC1, AMIGO1, GNAI3, ENSG00000290117, AMPD2, GSTM2, LINC01397, LOC124900436, CYMP-AS1, CHI3L2, LINC02884, RNU7-70P, MOV10, SLC16A1, ENSG00000226419, RPS15P1, OLFML3, DENND2C, VANGL1, AL136376.1, ENSG00000187481, ENSG00000198857, RNU6-465P,
LOC124904631, RNVU1-19, AC253572.2, RNVU1-4, EMBP1, AL592494.2, RNVU1-15, ENSG00000233586, AC246785.3, ENSG00000290121, LINC01145, ENSG00000281571, RNVU1-14, AC245014.3, AC245014.1, RNVU1-31, AC239860.4, PDZK1, LIX1L-AS1, RBM8A, ENSG00000280778, ENSG00000289565, POLR3GL, ANKRD34A, ENSG00000287978,
RNVU1-8, ACP6, RNVU1-7, RNVU1-22, AC245100.1, RNVU1-27, RNVU1-24, ENSG00000274265, ENSG00000289614, AC242842.1, ENSG00000284964, SF3B4, RNU2-17P, APH1A, MRPS21, PRPF3, RN7SL600P, GOLPH3L, ANXA9, C1orf56, SEMA6C, ENSG00000289288, TMOD4, CGN, MIR554,
RORC, S100A10, HRNR, SPRR2D, PGLYRP3, PGLYRP4, S100A9, ENSG00000238279, S100A14, S100A1, S100A13, ENSG00000285779, RNU6-179P, MIR4258, EFNA1, TRIM46, KRTCAP2, THBS3, MTX1LP, FDPS, RUSC1, RIT1, ARHGEF2, ARHGEF2-AS1, LMNA,
TMEM79, SMG5, TSACC, CCT3, MEF2D, IQGAP3, METTL25B, ISG20L2, RNA5SP60, LINC01133, SLAMF7, F11R, NDUFS2, MIR5187, MPZ, CFAP126, ENSG00000288670, FCGR2A, ENSG00000289273, OLFML2B, NOS1AP, C1orf226, UQCRBP2, RGS5, MGST3,
UCK2, TMCO1, AL358115.1, RPS17P6, MPC2, ENSG00000227722, LOC101928565, ENSG00000229612, AL031726.2, ENSG00000285622, ENSG00000289466, LINC01681, GORAB, GORAB-AS1, FMO1, SRP14P4, SUCO, RNU6-693P, AL139142.1, SLC9C2, ENSG00000270084, ZBTB37, GAS5, RNA5SP68, RABGAP1L-AS1,
ENSG00000289425, CACYBP, LOC105371622, RASAL2, RASAL2-AS1, ANGPTL1, ENSG00000232750, ABL2, NPHS2, RNU5F-2P, TOR1AIP2, IER5, ENSG00000289589, AL390856.1, NPL, LAMC1, ENSG00000289732, APOBEC4, SWT1, TRMT1L, RNU6-1240P, TPR, ODR4, PDC-AS1, LINC03121,
RGS18, LOC107985241, RGS2, SCARNA18B, GLRX2, LOC105371672, CFH, ENSG00000289697, CFHR4, F13B, ENSG00000287989, ATP6V1G3, LINC00862, KIF14, DDX59, DDX59-AS1, MROH3P, ASCL5, AC096677.2, PHLDA3, CSRP1, CSRP1-AS1, RNPEP, ENSG00000232296, PTPN7,
CYB5R1, BTG2, BTG2-DT, ENSG00000236035, ZC3H11A, ZBED6, ENSG00000237379, LOC105371689, PLEKHA6, PIK3C2B, LOC124900453, RAB29, AC119673.1, SLC26A9, RAB7B, RHEX, RASSF5, IL20, PFKFB2, YOD1, AL445493.2, ENSG00000237074, CD55, CR1L, CD46P1,
CD46, AL590138.1, PLXNA2, C1orf74, HHAT, AL034351.3, ENSG00000288738, NTRAS, FDPSP8, NEK2-DT, LPGAT1, LPGAT1-AS1, ENSG00000233626, AL606468.1, RPL23AP18, ENSG00000237980, NSL1, TATDN3, SPATA45, FLVCR1, FLVCR1-DT, ENSG00000283518, ENSG00000236292, ESRRG, LYPLAL1,
LYPLAL1-DT, IARS2, MTARC2, ENSG00000221571, LOC124900455, LINC01352, AL445423.1, LINC02817, LINC02257, MIA3, ENSG00000289880, DISP1, RN7SKP49, FBXO28, DNAH14, AC099066.1, EPHX1, TMEM63A, AL117348.1, ENSG00000213032, SDE2, ENSG00000289341, H3-3A, ENSG00000272562, MIXL1,
LIN9, ENSG00000287627, ENSG00000224566, GUK1, IBA57, OBSCN-AS1, H2AC25, H2BC26, ENSG00000279306, RNF187, RNA5SP18, ENSG00000271399, TAF5L, URB2, LINC01736, C1orf198, ENSG00000223393, EXOC8, EGLN1, RPL9P10, AL160408.2, AL160408.5, ENSG00000289377, RNY4P16, LINC01348,
TOMM20, SNORA14B, RBM34, ENSG00000289114, TBCE, ENSG00000235371, ERO1B, EDARADD, AL359921.2, MTR, LOC100130331, LINC01139, AL359551.1, ENSG00000224783, AL356361.2, RGS7, FH, OPN3, CHML, AL133390.1, LINC01347, CEP170, COX20, BX323046.2, RNU6-1283P,
SMYD3, RPL7AP82, ZNF695, ENSG00000224014, AL390728.6, GCSAML, ENSG00000290612, OR2T1, OR2T10, ZMYND11, WDR37, AL441943.1, PITRM1, MANCR, AKR1E2, AKR1C4, ENSG00000288922, ENSG00000242147, TASOR2, ENSG00000240180, ANKRD16, ENSG00000232807, RBM17, LINC02649, LOC105376387,
ENSG00000289897, AL390835.1, LOC124902542, ENSG00000279575, ENSG00000230322, ENSG00000289920, SEC61A2, MIR548AK, RN7SL198P, RNU6ATAC39P, AL353586.1, ENSG00000228330, MCM10, ENSG00000226209, AL355870.1, FAM107B, ENSG00000228547, PPIAP30, NMT2, MINDY3, VIM, ARL5B, RNA5SP303, MIR1915HG, ENSG00000233318,
KIAA1217, PRTFDC1, AL512598.1, ENSG00000285859, ENSG00000274242, ABI1, ANKRD26, ACBD5, AL160291.1, ENSG00000290014, SVIL, ENSG00000288874, AL590068.1, RN7SL63P, ZEB1, ZEB1-AS1, ITGB1, ITGB1-DT, NRP1, PARD3, ZNF25, ZNF25-DT, ZNF33A, HSD17B7P2, ENSG00000290535,
ENSG00000270762, FXYD4, ZNF487, ZNF32, AL356157.3, SNORA74C-1, GLUD1P2, AC245041.2, ENSG00000231906, ERCC6, SGMS1, LOC105378305, SNRPEP8, PCDH15, ZWINT, LOC124902546, TFAM, LOC102724768, RHOBTB1, LOC107984236, RN7SL591P, AC067751.1, EGR2, NRBF2, REEP3,
AL513321.2, ENSG00000228065, RNU6-1250P, AL133551.1, RNA5SP319, SLC25A16, ENSG00000213025, KIFBP, HKDC1, NODAL, SGPL1, ENSG00000289738, UNC5B, CHST3, AC022392.1, ASCC1, ANAPC16, MICU1, ANXA7, PPP3CB-AS1, CHCHD1, ENSG00000288823, ENSG00000213525, AC063962.1, KAT6B,
VDAC2, ZNF503-AS1, ENSG00000272692, AC010997.5, LRMDA, AC010997.2, KCNMA1-AS1, RPS24, DYDC2, PRXL2A, TSPAN14, ENSG00000226659, RPS7P9, AL603756.1, RGR, CCSER2, ENSG00000280134, BMPR1A, AL136982.3, ENSG00000286445, ENSG00000234192, LOC105378415, ACTA2, IFIT2, LOC124902477,
IFIT1, HECTD2, HECTD2-AS1, FAF2P1, BTAF1, KIF11, RN7SL644P, ENSG00000236493, EXOC6, CEP55, FFAR4, RBP4, RAB11AP1, AL139124.1, AL138759.1, ENSG00000237885, ALDH18A1, AL365273.1, CC2D2B, PIK3AP1, LCOR, ENSG00000237169, FRAT1, RRP12, AL355490.2,
ZDHHC16, EXOSC1, ANKRD2, PI4K2A, COX15, CUTC, ENSG00000285932, NANOGP6, DNMBP-AS1, CHUK, ENSG00000227492, ENSG00000288844, RNU2-59P, LINC03046, PPRC1, ELOVL3, NFKB2, MIR146B, ENSG00000166272, CYP17A1, NT5C2, RPEL1, PDCD11, ATP5MK, SH3PXD2A,
CFAP43, GSTO1, MIR4482, RPL21P91, AL360182.2, ENSG00000288938, ACSL5, AL158212.5, NHLRC2, DCLRE1A, CCDC186, MIR2110, ABLIM1, PNLIPRP2, SHTN1, AC023283.1, ENSG00000258114, SFXN4, GRK5, ENSG00000234569, BAG3, INPP5F, RN7SL846P, MCMBP, SEC23IP,
FGFR2, NSMCE4A, TACC2, AC063960.1, FAM24B, C10orf88B, PSTK, IKZF5, ACADSB, HMX2, ENSG00000227586, BX469938.1, ENSG00000288757, AL157888.1, PTPRE, MGMT, BNIP3, ENSG00000279982, STK32C, LRRC27, ENSG00000226900, PRAP1, MIR3944, RIC8A, MIR6743,
SIRT3, ENSG00000255533, IFITM3, SIGIRR, LRRC56, TMEM80, ENSG00000279672, CHID1, KRTAP5-3, ENSG00000229671, IGF2, TSPAN32, C11orf21, RPL26P30, NAP1L4, FAM86GP, STIM1, STIM1-AS1, MIR4687, ENSG00000230593, RRM1, C11orf40, OR51E2, OR51C1, HBG1,
HBG2, ENSG00000284931, OR52B6, OR52N2, HPX, ARFIP2, TIMM10B, ENSG00000283977, OR2AG2, ENSG00000289714, STK33, DENND2B, ZNF143, ZNF143-AS1, SBF2, ADM, RNF141, TEAD1, TEAD1-AS1, AC013762.1, CALCA, AC009869.1, SERGEF, MRGPRX3, LDHA,
SPTY2D1, ENSG00000254966, ZDHHC13, E2F8, NAV2-AS3, GAS2, RNA5SP338, CCDC179, AC100768.1, ANO3, MUC15, BBOX1, BBOX1-AS1, LGR4, LGR4-AS1, BDNF, AL035078.3, C11orf91, AL133330.1, SLC1A2, FJX1, LDLRAD3, ENSG00000280321, LRRC4C, API5,
ENSG00000254427, ENSG00000255267, AC116021.1, MDK, ATG13, HARBI1, CSTPP1, ENSG00000271350, DDB2, FAM180B, MTCH2, AGBL2, OR4C4P, ENSG00000290402, OR8H2, OR8H1, OR5M3, ENSG00000284732, ENSG00000286704, ENSG00000254979, SERPING1, CLP1, MED19, OR5B21, GLYATL1P1,
FAM111B, ENSG00000289635, FAM111A-DT, LOC100422399, OR4D9, LOC102723575, OSBP, PATL1-DT, PTGDR2, CYB561A3, TMEM138, SAXO4, MIR1908, INCENP, AP002793.1, ENSG00000289194, SCGB2A1, AP003306.1, AP001363.2, EEF1G, ENSG00000289562, MTA2, UBXN1, TMEM179B, AP001160.3,
RNU2-2, SLC3A2, CHRM1, RTN3, NAA40, RNU6-45P, OTUB1, BAD, GPR137, SLC22A11, SLC22A12, MAP4K2, BATF2, ARL2, ARL2-SNX15, SAC3D1, CDCA5, ZFPL1, CAPN1, CAPN1-AS1, FRMD8, LTBP3, EHBP1L1, ENSG00000289339, ENSG00000290026,
PCNX3, OVOL1, MUS81, CFL1, FOSL1, TSGA10IP, BANF1, EIF1AD, KLC2, LOC124902694, YIF1A, B4GAT1-DT, ENSG00000256349, RBM4B, RCE1, C11orf86, SYT12, SSH3, TMEM134, CDK2AP2, ENSG00000289343, TBX10, FAM86C2P, ENSG00000254850, ALDH3B1
